# positive regulation of cardiac muscle contraction

Organism: Sus scrofa
Source: Gene Ontology annotations
Aspect: biological process
Evidence codes: IEA electronic annotation

Any process that increases the frequency, rate or extent of cardiac muscle contraction.

Genes annotated directly: involved in, IEA (4):
- ACE2 (angiotensin converting enzyme 2)
- KCNQ1 (potassium voltage-gated channel subfamily Q member 1)
- NPPA (natriuretic peptide A)
- RGS2 (regulator of G protein signaling 2)

Identifier: GO:0060452
Parent terms: is a positive regulation of heart contraction; is a positive regulation of striated muscle contraction; is a regulation of cardiac muscle contraction
Regulates: positively regulates cardiac muscle contraction
